ERG (Homo sapiens): relations recorded in curated interaction databases

ERG interacts with ACTB (BioGRID) [PMID 21575865, 24591637]; ADAR (BioGRID) [PMID 24591637]; APEX1 (BioGRID) [PMID 28986522]; APP (BioGRID) [PMID 21832049]; AR (IntAct/DIP/BioGRID) [PMID 20478527, 22531786, 22722839, 35785414]; ARID1A (IntAct/BioGRID) [PMID 35140242]; ARID1B (IntAct/BioGRID) [PMID 35140242]; ARID3A (IntAct/BioGRID) [PMID 35140242]; ARID4B (IntAct/BioGRID) [PMID 35140242]; ARK2N (IntAct) [PMID 35914814]; ASH2L (DIP) [PMID 22722839]; ASXL1 (DIP) [PMID 22722839]; ASXL2 (IntAct/BioGRID) [PMID 35140242]; ATF7IP (IntAct/BioGRID) [PMID 35140242]; ATP5F1A (BioGRID) [PMID 21575865]; ATXN1 (IntAct/BioGRID) [PMID 35140242]; ATXN1L (IntAct/BioGRID) [PMID 35140242]; BCL7A (IntAct/BioGRID) [PMID 35140242]; BCL7B (IntAct/BioGRID) [PMID 35140242]; BCL7C (IntAct/BioGRID) [PMID 35140242]; BCL9 (IntAct/BioGRID) [PMID 35140242]; BCOR (IntAct/BioGRID) [PMID 35140242]; BICRA (IntAct/BioGRID) [PMID 35140242]; BRD2 (BioGRID) [PMID 28805820]; BRD3 (BioGRID) [PMID 28805820].
ERG interacts with BRD4 (BioGRID) [PMID 28805820]; C15orf39 (IntAct/BioGRID) [PMID 35140242]; CAD (BioGRID) [PMID 21575865]; CDC5L (BioGRID) [PMID 24591637]; CHD7 (IntAct/BioGRID) [PMID 35140242]; CIC (IntAct/BioGRID) [PMID 35140242]; CLTC (BioGRID) [PMID 24591637]; CPVL (IntAct/BioGRID) [PMID 35140242]; CREBBP (IntAct/BioGRID) [PMID 35140242]; CUL3 (BioGRID) [PMID 26344095]; DBN1 (IntAct/BioGRID) [PMID 35140242]; DDX21 (BioGRID) [PMID 24591637]; DDX23 (BioGRID) [PMID 24591637]; DDX3X (BioGRID) [PMID 21575865]; DDX5 (BioGRID) [PMID 21575865]; DKC1 (BioGRID) [PMID 24591637]; DNAJA1 (BioGRID) [PMID 19940115]; DNAJA2 (BioGRID) [PMID 19940115]; DNAJA4 (BioGRID) [PMID 19940115]; DNTTIP1 (IntAct/BioGRID) [PMID 35140242]; DPF1 (IntAct/BioGRID) [PMID 35140242]; DPF2 (IntAct/BioGRID) [PMID 35140242]; DPF3 (IntAct/BioGRID) [PMID 35140242]; EEF1A2 (BioGRID) [PMID 24591637]; EIF2S1 (BioGRID) [PMID 21575865].
ERG interacts with ELAVL1 (BioGRID) [PMID 24591637]; EMSY (IntAct/BioGRID) [PMID 35140242]; EP300 (IntAct/BioGRID) [PMID 28536097, 35140242]; ETS2 (BioGRID/HPRD) [PMID 9334186]; ETV1 (HPRD) [PMID 9681824]; EXOSC9 (IntAct) [PMID 35914814]; EZH2 (IntAct) [PMID 22531786]; FAM218A (IntAct) [PMID 35914814]; FBL (BioGRID) [PMID 24591637]; FBRS (IntAct/BioGRID) [PMID 35140242]; FBRSL1 (IntAct/BioGRID) [PMID 35140242]; FLI1 (IntAct/BioGRID/HPRD) [PMID 9681824, 35140242]; FOS (HPRD) [PMID 11278640]; FOXA1 (DIP) [PMID 22722839]; FOXP1 (IntAct/BioGRID) [PMID 35140242]; FOXP4 (IntAct/BioGRID) [PMID 35140242]; GATA4 (IntAct/BioGRID) [PMID 35140242]; GSE1 (IntAct/BioGRID) [PMID 35140242]; HDAC1 (IntAct) [PMID 22531786]; HDAC2 (IntAct) [PMID 22531786]; HERC2 (BioGRID) [PMID 27626314]; HERPUD1 (BioGRID) [PMID 31699956]; HIPK1 (IntAct) [PMID 35914814]; HIPK2 (IntAct/BioGRID) [PMID 35140242]; HIVEP1 (IntAct/BioGRID) [PMID 35140242].
ERG interacts with HMG20A (IntAct/BioGRID) [PMID 35140242]; HNRNPA1 (BioGRID) [PMID 24591637]; HNRNPA2B1 (BioGRID) [PMID 21575865, 24591637]; HNRNPAB (BioGRID) [PMID 24591637]; HNRNPC (BioGRID) [PMID 24591637]; HNRNPD (BioGRID) [PMID 24591637]; HNRNPDL (BioGRID) [PMID 21575865, 24591637]; HNRNPF (BioGRID) [PMID 24591637]; HNRNPH1 (BioGRID) [PMID 24591637]; HNRNPH3 (BioGRID) [PMID 24591637]; HNRNPM (BioGRID) [PMID 21575865]; HNRNPU (BioGRID) [PMID 21575865, 24591637]; HNRNPUL1 (BioGRID) [PMID 24591637]; HNRNPUL2 (BioGRID) [PMID 24591637]; HSPA4 (BioGRID) [PMID 21183741]; HSPA8 (BioGRID) [PMID 21183741, 21575865]; HSPD1 (BioGRID) [PMID 24591637]; HUWE1 (BioGRID) [PMID 27626314]; ILF2 (BioGRID) [PMID 24591637]; ILF3 (BioGRID) [PMID 24591637]; ISL2 (IntAct/BioGRID) [PMID 35140242]; JUN (BioGRID/HPRD) [PMID 11278640]; KAT6A (BioGRID) [PMID 35140242]; KDM2B (IntAct/BioGRID) [PMID 35140242]; KDM4A (IntAct) [PMID 27109047].
ERG interacts with KDM6A (IntAct/DIP/BioGRID) [PMID 22722839, 35140242]; KMT2A (DIP) [PMID 22722839]; KMT2C (IntAct/BioGRID) [PMID 35140242]; KMT2D (IntAct/DIP/BioGRID) [PMID 22722839, 35140242]; LANCL1 (BioGRID) [PMID 24591637]; LARS1 (IntAct) [PMID 35914814]; LDB1 (IntAct/BioGRID) [PMID 35140242]; LMO2 (IntAct) [PMID 20676125]; LMO4 (IntAct/BioGRID) [PMID 35140242]; LRRK2 (IntAct) [PMID 24947832]; MAML1 (IntAct/BioGRID) [PMID 35140242]; MATR3 (BioGRID) [PMID 24591637]; MEF2D (IntAct/BioGRID) [PMID 35140242]; MIDEAS (IntAct/BioGRID) [PMID 35140242]; MITF (IntAct/BioGRID) [PMID 35140242]; MLLT10 (IntAct/BioGRID) [PMID 35140242]; MNAT1 (IntAct) [PMID 35914814]; MORC4 (IntAct/BioGRID) [PMID 35140242]; MSH3 (IntAct) [PMID 35914814]; MYO5A (IntAct) [PMID 35914814]; NCL (BioGRID) [PMID 24591637]; NCOA2 (IntAct/BioGRID) [PMID 35140242]; NCOA3 (IntAct/BioGRID) [PMID 35140242]; NCOA6 (IntAct/BioGRID) [PMID 35140242]; NCOR1 (IntAct/BioGRID) [PMID 35140242].
ERG interacts with NCOR2 (IntAct/BioGRID) [PMID 35140242]; NEDD4 (BioGRID) [PMID 21463633]; NEUROD2 (IntAct) [PMID 35914814]; NFIA (IntAct/BioGRID) [PMID 35140242]; NFIB (IntAct/BioGRID) [PMID 35140242]; NFIC (IntAct/BioGRID) [PMID 35140242]; NIPBL (IntAct/BioGRID) [PMID 35140242]; NME1 (BioGRID) [PMID 21575865]; NOLC1 (BioGRID) [PMID 24591637]; NONO (BioGRID) [PMID 24591637]; NPM1 (BioGRID) [PMID 24591637]; NUMA1 (BioGRID) [PMID 24591637]; OXER1 (BioGRID) [PMID 31699956]; PAGR1 (IntAct/BioGRID) [PMID 35140242]; PARP1 (IntAct/BioGRID) [PMID 21575865, 24591637]; PAX5 (BioGRID) [PMID 35140242]; PAXIP1 (IntAct/BioGRID) [PMID 35140242]; PCBP1 (BioGRID) [PMID 21575865, 24591637]; PCGF1 (IntAct/BioGRID) [PMID 35140242]; PIAS1 (IntAct/BioGRID) [PMID 35140242, 35914814]; PIAS3 (IntAct) [PMID 35914814]; POLR2A (BioGRID) [PMID 24591637]; PRKDC (IntAct/BioGRID) [PMID 21575865, 24591637]; PRPF40A (BioGRID) [PMID 24591637]; PRPF8 (BioGRID) [PMID 21575865, 24591637].
ERG interacts with PRR12 (IntAct/BioGRID) [PMID 35140242]; PRRC2B (IntAct/BioGRID) [PMID 35140242]; PSMB5 (IntAct/BioGRID) [PMID 35140242]; PTPRD (IntAct) [PMID 35914814]; PUF60 (BioGRID) [PMID 24591637]; PVT1 (BioGRID) [PMID 31699956]; PYGO2 (IntAct/BioGRID) [PMID 35140242]; QSER1 (IntAct/BioGRID) [PMID 35140242]; RAD54L2 (IntAct/BioGRID) [PMID 35140242]; RARA (BioGRID) [PMID 24591637]; RCC2 (BioGRID) [PMID 24591637]; RERE (IntAct/BioGRID) [PMID 35140242]; RESF1 (IntAct/BioGRID) [PMID 35140242]; RING1 (IntAct/BioGRID) [PMID 27626314, 35140242]; RNF111 (IntAct) [PMID 35914814]; RNF2 (BioGRID) [PMID 27626314]; RPL7A (BioGRID) [PMID 21575865]; RPLP0 (BioGRID) [PMID 21575865, 24591637]; RPS18 (BioGRID) [PMID 21575865]; RYBP (IntAct/BioGRID) [PMID 35140242]; SATB2 (IntAct/BioGRID) [PMID 35140242]; SETDB1 (IntAct/HPRD) [PMID 11791185]; SF3B1 (BioGRID) [PMID 24591637]; SF3B2 (BioGRID) [PMID 24591637]; SF3B3 (BioGRID) [PMID 24591637].
ERG interacts with SFPQ (BioGRID) [PMID 24591637]; SLX4 (IntAct) [PMID 35914814]; SMARCA2 (IntAct/BioGRID) [PMID 35140242]; SMARCA4 (IntAct/BioGRID) [PMID 35140242]; SMARCB1 (IntAct/BioGRID) [PMID 35140242]; SMARCC1 (IntAct/BioGRID) [PMID 35140242]; SMARCC2 (IntAct/BioGRID) [PMID 35140242]; SMARCD1 (IntAct/BioGRID) [PMID 35140242]; SMARCD2 (IntAct/BioGRID) [PMID 35140242]; SMARCD3 (IntAct/BioGRID) [PMID 35140242]; SMARCE1 (IntAct/BioGRID) [PMID 35140242, 35914814]; SNRNP200 (BioGRID) [PMID 24591637]; SOX10 (IntAct) [PMID 35914814]; SOX6 (IntAct) [PMID 35914814]; SPI1 (HPRD) [PMID 9681824]; SPOP (BioGRID) [PMID 26344095, 26344096]; SPTAN1 (BioGRID) [PMID 21575865]; SS18 (IntAct/BioGRID) [PMID 35140242]; SS18L1 (IntAct/BioGRID) [PMID 35140242]; SSX2 (BioGRID) [PMID 35140242]; SSX2B (BioGRID) [PMID 35140242]; STUB1 (BioGRID) [PMID 27626314]; SYN1 (BioGRID) [PMID 24591637]; TARBP1 (IntAct) [PMID 35914814]; TCF20 (IntAct/BioGRID) [PMID 35140242].
ERG interacts with TCF7L2 (IntAct/BioGRID) [PMID 35140242]; TET2 (IntAct/BioGRID) [PMID 35140242]; TLE1 (IntAct/BioGRID) [PMID 35140242]; TLE3 (IntAct/BioGRID) [PMID 35140242]; TLE5 (IntAct/BioGRID) [PMID 35140242]; TOP1 (BioGRID) [PMID 24591637]; TOP2B (BioGRID) [PMID 24591637]; TPM1 (BioGRID) [PMID 21575865]; TRIM21 (BioGRID) [PMID 21575865]; TRIM24 (IntAct/BioGRID) [PMID 35140242]; TRIM25 (BioGRID) [PMID 27626314]; TRIM33 (IntAct/BioGRID) [PMID 27626314, 35140242]; TRIM8 (BioGRID) [PMID 34329586]; TRIP12 (BioGRID) [PMID 27626314]; TRPS1 (IntAct/BioGRID) [PMID 35140242]; TUBB (BioGRID) [PMID 21575865]; UBR4 (BioGRID) [PMID 27626314]; UBR5 (BioGRID) [PMID 27626314]; UHRF1 (BioGRID) [PMID 27626314]; USP9X (BioGRID) [PMID 24591637, 27626314]; WDR13 (IntAct) [PMID 35914814]; XRCC4 (BioGRID) [PMID 21575865]; XRCC5 (IntAct/BioGRID) [PMID 21575865]; XRCC6 (IntAct/BioGRID) [PMID 21575865]; XRN2 (BioGRID) [PMID 24591637].
ERG interacts with ZBED5 (IntAct) [PMID 35914814]; ZBTB44 (IntAct) [PMID 35914814]; ZFHX4 (IntAct/BioGRID) [PMID 35140242]; ZMYM2 (IntAct) [PMID 35914814]; ZNF148 (IntAct/BioGRID) [PMID 35140242]; ZNF281 (IntAct/BioGRID) [PMID 35140242]; ZNF521 (IntAct/BioGRID) [PMID 35140242]; ZNF608 (IntAct/BioGRID) [PMID 35140242]; ZNF609 (IntAct/BioGRID) [PMID 35140242]; ZNF703 (IntAct/BioGRID) [PMID 35140242]; ZNF746 (IntAct/BioGRID) [PMID 35140242].
ERG is in a complex with ETS2 (CORUM) [PMID 9334186]; FOS (CORUM) [PMID 11278640]; JUN (CORUM) [PMID 11278640].